Organism: Caenorhabditis elegans
Source: ChIP-Atlas target genes
Method: ChIP-seq peaks within 5 kb of the transcription start site, averaged over public experiments; at most 1,000 genes are listed

Genes ranked by mean peak score (453):
F52G2.3, 2L52.1, clc-22, Y14H12A.1, lgx-1, C54G7.1, frm-5.2, sri-63, btb-17, F39E9.14, C55C3.8, dnc-6, Y54E10A.10, idpp-2, npr-30, fbxa-6, cTel54X.2, ssp-36, msp-79, nlp-46, lgmn-1, T28H10.2, cTel55X.1, pef-1, fbxa-55,
nas-6, asna-1, vha-19, Y55H10A.2, nhr-259, ZK1025.8, ZK1025.2, vha-7, C26H9A.3, prhg-1, Y46G5A.39, wve-1, R06C1.4, Y48D7A.1, Y41G9A.6, fbxa-190, F56C3.7, nhr-244, Y50D4B.2, srbc-27, ZK1086.3, ZK1086.2, T27C5.10, pot-3, ZC334.7,
Y71A12B.12, nsph-3.1, Y69E1A.1, nlp-56, Y57G11C.8, Y57G11C.1130, hex-5, srj-6, srh-246, srh-245, F31F4.17, tmed-13, acr-25, Y73B6BL.27, C24H10.4, C24H10.3, B0403.6, srsx-25, Y62E10A.3, W02A2.8, str-222, str-221, Y46H3D.1, cpn-3, fbxb-99,
Y8A9A.2, trf-2, unc-30, best-2, B0564.2, mpz-6, arrd-2, Y51B9A.6, Y51B9A.5, nas-30, plep-1, nxnr-1, clec-135, C16A11.7, lgc-26, Y57E12B.4, tbb-4, memb-1, clec-9, tir-1, srg-34, ule-5, Y62H9A.8, Y62H9A.7, stha-3,
nas-29, F58A6.5, F58A6.1, arrd-1, T04B8.1, fbxc-23, csp-1, csc-1, K08D8.6, K08D8.12, K08D8.11, K08D8.1, Y73F4A.2, Y73F4A.1, cyp-33C9, Y73C8C.4, Y80D4G.2, R13A5.11, pes-10, lgc-35, Y57G11C.51, clec-146, C53C11.4, Y20C6A.4, H19J13.2,
C04B4.6, C04B4.1, Y46G5A.28, Y51B9A.7, pudl-2, pudl-1, clec-80, Y54G2A.48, acd-5, gei-1, srv-14, Y43F8B.2, ugt-24, C49A9.6, C49A9.5, C49A9.10, T04B8.5, lag-1, cpi-1, K08B4.7, sre-47, Y39G8B.9, Y39G8B.13, Y39G8B.10, lec-4,
gmeb-3, F20B10.3, C44F1.1, srb-16, K08E7.8, K08E7.6, msp-51, msp-113, ZK354.7, ZK354.6, set-15, nhr-104, R11E3.1, fbxa-169, C31C9.9, egas-3, egas-1, col-42, ceh-76, Y97E10AL.1, srt-28, Y49G5A.1, C24B9.3, efhc-1, ccm-2,
idpb-3, C04G6.6, C04G6.2, C04G6.13, idpb-1, str-66, haf-7, gst-11, vep-2, scrm-2, ZK1053.2, ZK1053.1, Y34F4.3, clc-23, Y106G6E.4, srx-115, srv-22, srv-21, srv-19, F46C3.7, B0507.3, B0507.2, B0507.1, srz-9, fbxa-208,
mys-2, Y61B8B.3, F31E9.6, Y81B9A.2, Y81B9A.1, Y102F5A.1, glr-5, ZC178.2, vet-6, unc-87, pqn-21, srh-209, Y51A2B.9, Y51A2B.16, fbxa-75, fbxa-28, fbxa-77, fbxa-76, tbx-38, srd-74, C24H11.5, C24H11.2, C24H11.1, clec-163, fbxa-35,
Y75D11A.6, Y7A5A.7, str-52, srbc-20, Y119C1B.3, F22F7.12, C45H4.21, C45H4.13, T13G4.4, T13G4.1, C46H3.1, ttr-17, srz-32, grd-3, grd-13, C04C3.7, M01E5.2, glb-11, Y47H10A.5, Y47H10A.4, Y47H10A.3, Y1A5A.1, C36E8.6, fezf-1, Y38H8A.12,
clec-50, clec-49, ZK380.2, W04E12.9, Y14H12B.2, Y14H12B.1, oac-12, irld-1, Y58A7A.2, Y58A7A.1, Y119C1B.11, Y67D8B.5, Y67D8B.3, srh-120, ceh-90, C01A2.1, H03A11.2, srbc-24, che-10, str-115, clec-223, clec-222, mihp-1, rbd-1, scl-19,
asp-19, asp-18, natb-1, Y95D11A.1, Y32F6A.5, Y54G2A.50, sms-2, Y23H5B.3, sdz-19, W05H12.4, Y1B5A.1, C36B7.4, fmo-2, R102.1, K08C7.6, K08C7.4, Y60A9.3, clec-175, Y81B9A.4, Y81B9A.3, rgs-8.2, fbxa-41, fbxa-40, Y53G8AR.1, Y95D11A.5,
rgs-8.1, nlp-55, Y23H5B.8, oac-58, Y75B7B.2, Y75B7B.1, Y32H12A.1, dbd-18, glrx-3, Y59H11AM.4, Y59H11AM.1, Y41E3.19, Y41E3.13, Y65B4A.9, gtnt-50, Y18H1A.11, C04B4.2, ets-10, cka-2, C52B9.19, lgc-27, scl-15, thoc-5, ZC581.3, ZC581.10,
R07A4.3, R07A4.2, ttm-5, Y105E8B.9, Y60A9A.1, C17H11.6, C17H11.4, nas-28, acr-10, H09F14.1, ifbp-1, srx-125, srg-46, fbxa-221, elk-2, stim-1, gei-4, ZC190.10, Y58A7A.3, slmp-1, Y73B3A.4, F32H5.4, pck-2, R11A5.6, fbxa-222,
cyb-2.1, Y43E12A.3, H27A22.1, Y57G11C.36, srbc-19, nhr-291, nhr-247, nhr-246, Y116A8C.467, Y116A8C.465, Y116A8C.44, srxa-8, srd-43, srd-42, snf-7, ZK1010.8, ZK1010.10, catp-1, madd-2, R05G9.1, C56E6.2, srw-23, K09E9.4, F49A5.10, F09C6.3,
F09C6.14, F09C6.11, C50A2.3, str-14, T08G3.13, lipl-6, nssp-40, Y73B6BL.270, Y57E12B.10, clc-30, ZC262.7, ZC262.5, clc-29, clc-28, ZC262.10, sws-1, mrps-35, T08G3.6, Y97E10AR.2, srv-25, csp-2, anoh-1, Y43F4A.4, Y43F4A.3, nspa-10,
Y73B3A.8, Y73B3A.11, clec-47, rom-3, R05G9.3, T07D3.4, lst-4, semo-1, Y37A1B.4, ell-1, F01G10.9, nst-1, mrpl-10, cct-4, valv-1, unc-82, Y116A8C.3, mes-4, col-162, ZK380.6, Y40A1A.3, Y2H9A.6, C36E6.8, clec-219, W02D7.12,
zyg-9, fars-3, F22B5.6, nhr-11, tmd-2, tsen-54, F52C12.6, F52C12.2, pph-5, Y39B6A.3, F14F7.7, F14F7.5, F14F7.4, thoc-1, T02H6.11, Y57G11A.4, Y39B6A.41, msrp-2, ZK484.6, Y51F10.4, srw-103, srw-100, ZK1307.7, math-46, str-158,
str-155, fbxa-214, F31C3.6

Factor: mis-12 (uncharacterized protein)
